Organism: Danio rerio
Source: Gene Ontology annotations
Aspect: molecular function
Evidence codes: IEA electronic annotation

Genes annotated directly (1):
- gcnt3 (glucosaminyl (N-acetyl) transferase 3, mucin type): enables, IEA

GO term: acetylgalactosaminyl-O-glycosyl-glycoprotein beta-1,6-N-acetylglucosaminyltransferase activity
Catalysis of the reaction: N-acetyl-beta-D-glucosaminyl-1,3-N-acetyl-D-galactosaminyl-R + UDP-N-acetyl-D-glucosamine = N-acetyl-beta-D-glucosaminyl-1,6-(N-acetyl-beta-D-glucosaminyl-1,3)-N-acetyl-D-galactosaminyl-R + UDP.
Identifier: GO:0047225
Parent terms: is a acetylglucosaminyltransferase activity; is a catalytic activity, acting on a glycoprotein
